# larval antennal lobe glomerulus 74a

Organism: Drosophila melanogaster
Source: Alliance of Genome Resources curated wild-type expression

Glomerulus 74a is located at the ventromedial edge of the larval antennal lobe (LAL). It lies immediately ventral to glomerulus 13a. It is innervated by an axon from the larval olfactory receptor neuron Or74a (Masuda-Nakagawa et al., 2009).

Genes expressed here (1):
- Or74a (Odorant receptor 74a): (larval stage, in situ reporter) PMID:19502424

Identifier: FBbt:00100417
Parent terms: is a embryonic/larval antennal lobe glomerulus
